Organism: Homo sapiens
Source: HGNC gene groups

Members (7):
- EMILIN3 (elastin microfibril interfacer 3)
- EMILIN2 (elastin microfibril interfacer 2)
- MMRN1 (multimerin 1)
- EMILIN1 (elastin microfibril interfacer 1)
- MMRN2 (multimerin 2)
- COL26A1 (collagen type XXVI alpha 1 chain)
- EMID1

Gene group: EMI domain containing
In molecular biology, the EMI domain, first named after its presence in proteins of the EMILIN family, is a small cysteine -rich protein domain of around 75 amino acids. The EMI domain is most often found at the N terminus of metazoan extracellular proteins that are forming or are compatible with multimer formation. It is found in association with other domains, such as C1q, laminin-type EGF-like, collagen-like, FN3, WAP, ZP or FAS1. It has been suggested that the EMI domain could be a protein-protein interaction module, as the EMI domain of EMILIN-1 was found to interact with the C1q domain of EMILIN-2.
Identifier: HGNC group 540
